GO term: ovarian follicle rupture
Species: Rattus norvegicus
Database: Gene Ontology annotations
Description: Disruption of theca cell layer releasing follicular fluid and/or the oocyte.
Identifier: GO:0001543
Parent terms: is a ovulation cycle process; part of ovulation from ovarian follicle
Aspect: biological process
Evidence codes: IDA direct assay; ISO sequence orthology

Genes annotated directly (3):
- Nrip1 (nuclear receptor interacting protein 1): involved in, ISO
- Agt (angiotensinogen): acts upstream of or within, ISO
- Edn2 (endothelin 2): involved in, IDA PMID:16410304
